Organism: Gallus gallus
Source: Gene Ontology annotations
Aspect: biological process
Evidence codes: IBA biological aspect of ancestor; IEA electronic annotation; ISS sequence or structural similarity

Genes annotated directly (6):
- AKTIP (AKT interacting protein): involved in, IBA
- PRPF19 (pre-mRNA processing factor 19): involved in, IEA; ISS
- RNF152 (ring finger protein 152): involved in, ISS; IEA
- UBE2E3 (ubiquitin conjugating enzyme E2 E3): involved in, IBA; IEA
- UBE2V1 (ubiquitin conjugating enzyme E2 V1): involved in, IBA
- UBE2V2 (ubiquitin conjugating enzyme E2 V2): involved in, IBA

Genes annotated directly: involved in, IEA (26):
STUB1, TRIM3, SKP2, ARRDC4, CBLB, TRAF2, A0A8V0X6A1, UBE2B, CBL, RBX1, TRIM65, UBE2T, ZFP91, MUL1, MARCHF5, BIRC8, ITCH, UBE2G1, TRAF6, PARK2, UBE2O, RNF168, RNF8, TRIM32, TRIM8,
RNF126

GO term: protein K63-linked ubiquitination
A protein ubiquitination process in which a polymer of ubiquitin, formed by linkages between lysine residues at position 63 of the ubiquitin monomers, is added to a protein. K63-linked ubiquitination does not target the substrate protein for degradation, but is involved in several pathways, notably as a signal to promote error-free DNA postreplication repair.
Identifier: GO:0070534
Synonyms: protein K63-linked polyubiquitination
Parent terms: is a protein polyubiquitination
